Organism: Danio rerio
Source: Gene Ontology annotations
Aspect: molecular function
Evidence codes: IBA biological aspect of ancestor; IEA electronic annotation

Genes annotated directly: enables, IEA; IBA (7):
f13a1a.1, f13a1a.2, tgm1, tgm1l2, tgm1l6, tgm2l, tgm5l

Genes annotated directly: enables, IEA (4):
- tgm1l1 (transglutaminase 1 like 1)
- tgm1l3 (transglutaminase 1 like 3)
- tgm1l5 (transglutaminase 1 like 5)
- tgm8 (transglutaminase 8)

GO term: protein-glutamine gamma-glutamyltransferase activity
Catalysis of the reaction: L-glutaminyl-[protein] + L-lysyl-[protein] = [protein]-L-lysyl-N(6)-5-L-glutamyl-[protein] + NH4+. This reaction is the formation of the N6-(L-isoglutamyl)-L-lysine isopeptide, resulting in cross-linking polypeptide chains; the gamma-carboxamide groups of peptidyl-glutamine residues act as acyl donors, and the 6-amino-groups of peptidyl-lysine residues act as acceptors, to give intra- and intermolecular N6-(5-glutamyl)lysine cross-links.
Identifier: GO:0003810
Synonyms: fibrinoligase activity; TGase activity; transglutaminase activity
Parent terms: is a aminoacyltransferase activity; is a catalytic activity, acting on a protein
